Human skin, RNA seq from non-allergic hairdressers
Homo sapiens, Enrichr library Enrichr Users Contributed Lists 2020

Set type: gene lists contributed by users
Resource: https://maayanlab.cloud/Enrichr

Genes (53):
SORD NGFR BDH1 SAPCD2 SLC27A2 PGA4 CCL21 PDE6A PCTP HMGCS2 EBP BRI3BP GUCY2C CUX2 CYP51A1 HSD11B1 MAFB ELOVL5 NEURL1B HSD3B2 HSD3B1 CCDC170 SLC41A1 AKAP5 PGA5
CKAP2 MND1 PGA3 KRT14 KRT5 CAPN13 PMEL UPB1 VSIG4 SLC2A14 TMCC3 NQO1 MIS18BP1 SLC2A3 TYRP1 C3 ADAMTS6 ZNF709 A2M FDPS RDH11 ELOVL1 TOX VIM DNAH8
MB PMVK NSDHL
